Disease: familial hypocalciuric hypercalcemia 2
Species: Drosophila melanogaster
Database: Alliance of Genome Resources disease annotations
Description: A familial hypocalciuric hypercalcemia that has material basis in heterozygous mutation in the GNA11 gene on chromosome 19p13.
Identifier: DOID:0060701
Synonyms: familial benign hypercalcemia, type 2; familial benign hypercalcemia, type II; familial hypocalciuric hypercalcemia type 2; familial hypocalciuric hypercalcemia, type II; FBH2; FHH type 2
Parent terms: is a familial hypocalciuric hypercalcemia
Evidence codes: IEA electronic annotation

Associated genes (3):
- CG17760 (uncharacterized protein): implicated via orthology, IEA based on GNA11 (Hsa)
- CG30054 (uncharacterized protein): implicated via orthology, IEA based on GNA11 (Hsa)
- Galphaq (G protein alpha subunit q): implicated via orthology, IEA based on GNA11 (Hsa)
